Organism: Homo sapiens
Source: ChEA3, Enrichr query co-occurrence library
Content: the 300 genes that most often appear with the factor in gene lists submitted for enrichment analysis

Co-occurring genes (298):
NCOA3, CTDSP2, EGR1, TXNIP, LCOR, CHD6, NFAT5, PXDN, PDPK1, TRAF3, BHLHE40, ITM2C, POLR1G, KLHL24, TNRC6B, NFIB, ATRX, SLC38A2, KMT2C, DDR2, ZNF148, PRKCSH, NR3C1, ZBTB20, PIK3R1,
SRCAP, BPTF, TTC3, FOXO3, LPP, HIPK2, PRRC2C, COLEC11, HOOK2, SOX4, LRIG1, EPRS1, DDX17, AFF4, ZFHX3, ASH1L, GNPDA1, IGF1R, ZNF292, DST, CHD9, PHIP, JUN, ABHD2, KLF6,
BTG1, ARID5B, CBX5, WSB1, IRF2BP2, DDIT4, ZMYND8, PDCD4, PCMTD1, ARHGEF12, HP1BP3, NRIP1, HIPK3, ATXN1, AHNAK, SMG1, BBX, MBNL1, CDKN1A, VPS13C, HIF1A, FLNB, PRNP, NFIA, KMT2E,
WNK1, NIPBL, HELZ, HHAT, MGAM, OGA, AKAP9, CHD2, SPTBN1, DPYSL2, TAOK1, NDRG1, KMT2A, NUCKS1, UTRN, SLC38A1, ADD3, FOXP1, SON, FNDC3B, TET2, TSC22D1, CCNG2, HNRNPU, TCF7L2,
MACF1, BCLAF1, ABLIM1, ERBIN, PNISR, CCND1, CUX1, HOOK1, ZFP36L1, YPEL2, CREBRF, BAZ2B, CDK6, SPAG9, BRWD1, MALAT1, KAT6B, MYO6, BTG2, RBM39, VEGFA, FTH1, PTP4A3, LIFR, RSF1,
ZFP36L2, EFNA2, ANKRD17, ZMAT3, EP300, HOOK3, JMJD1C, PHC3, ALCAM, PNRC1, MAP3K1, CIRBP, VPS13B, MYC, BMPR2, ARRDC3, MAP1B, NCOA2, ZBTB44, KDM5B, ADNP, OGT, GLUL, DDX5, CREBBP,
TRIP12, ATP2B4, ABCA1, RTN4, ZNF638, ANKRD12, AURKB, TRPS1, HUWE1, ANK3, ZNF106, CD44, NF1, CELSR1, SEC31A, FOS, FOSL2, MAN1A2, MRPS7, KIF1B, MTSS1, GSK3B, NUFIP2, SRRM2, JARID2,
RREB1, BCL6, UBXN7, CREB1, PSD3, YWHAZ, RANBP2, AKAP13, NCOR1, LPIN1, UBN2, TMEM106B, NAP1L1, FANCA, GDF15, RERE, FRYL, AFF1, FOXN3, MED13L, MARCKS, KIF5B, STAT3, EIF4A2, MARCKSL1,
TOB1, TP53INP1, ATXN2, THBS1, MELTF, RHOBTB3, SP1, IQGAP1, MTCH1, SF3B1, PKN1, SORL1, DDX21, HBP1, MYCBP2, CHD7, HSPB1, MRPS12, NFIC, DUSP6, ZMYM2, ID1, XRN1, LDLR, RICTOR,
PUM1, PCDHB16, SERINC1, TNPO1, MAN2A1, BIRC6, KLF9, ACTB, TCF12, CANX, ZMIZ1, SH3PXD2A, NEAT1, USP34, ASPH, SLC22A5, DNPEP, RORA, MED13, LUC7L3, IL6ST, SLC12A2, ARID1A, TSC22D3, LNPEP,
ATP9A, B2M, MAT2A, ZEB1, HNRNPA2B1, SMAD3, GOLGB1, TPR, ESYT2, DUSP12, PBX1, ATF7IP, FNDC3A, PRRC2B, SDC4, KAT6A, APP, JUNB, ATM, ACLY, TUBA1A, SMARCA2, SLC7A5, TOP2B, NR2F2,
REV3L, CLTC, TRIM2, ID2, PCMTD2, TEAD1, HSP90AA1, TFRC, PDLIM5, CSDE1, PCYOX1, MDM2, PIKFYVE, PIGU, PAPOLA, MCL1, SBNO1, HSPA8, MKNK2, VCAN, GTF2I, ARID4B, SCARB2

Transcription factor: ZKSCAN1 (zinc finger with KRAB and SCAN domains 1)
